intracellular pH reduction (GO:0051452)
Caenorhabditis elegans, WormEnrichr library Coexpression Predicted GO Biological Process 2018

Set type: genes predicted for the term from their co-expression with genes already linked to it

Genes (169):
aagr-2, abce-1, abcf-3, AC3.5, ace-2, acl-7, acly-1, adt-2, agef-1, alp-1, apy-1, asp-2, atad-3, B0303.11, bar-1, bas-1, bcat-1, bli-3, C04E12.4, C14H10.3, C18B2.5, C37C3.2, camt-1, catp-7, ceh-18,
cept-1, chc-1, copa-1, copb-1, copd-1, copg-1, coq-8, cpna-1, cra-1, csq-1, ctsa-2, ctsa-3.1, daf-8, dhcr-24, ears-1, eat-6, ech-5, eef-2, eelo-2, egl-10, egl-4, egl-8, elo-3, emb-9, epg-3,
epg-5, eps-8, erm-1, F46B6.6, F56F10.1, fbl-1, fbxl-3, fce-1, fshr-1, gap-1, gas-1, gba-1, gcy-28, gly-5, gon-1, gon-2, got-1.2, gsy-1, gta-1, gtl-1, haf-4, haf-9, hda-4, hgap-2, him-4,
hipr-1, hpd-1, hpo-11, hxk-2, iars-1, inx-16, itr-1, K02F3.2, K12H4.7, kcc-1, kcc-2, klf-1, lev-11, lin-14, mans-2, marc-6, mars-1, mca-3, mgl-2, mlc-1, mrp-1, ncr-1, nep-2, nhx-2, nhx-8,
nkb-1, nkb-3, nuo-5, nxf-1, pat-12, pcp-1, pcp-2, pcp-3, pde-6, pept-1, pept-3, pezo-1, pgm-1, pgp-11, pgp-12, pgp-3, phka-1, pitr-1, plc-1, pmt-1, pmt-2, pod-2, pph-5, ppk-3, ppm-2,
prdh-1, R07E3.1, rabx-5, rack-1, rde-12, rhr-1, rig-6, rme-8, sec-23, sel-2, slo-2, sma-10, smp-2, snf-3, spl-1, spl-3, sptl-1, sqd-1, strt-10, T04A8.7, T04B8.5, T16G12.1, tag-123, tat-2, tat-5,
tax-6, tbc-14, tom-1, tpi-1, trak-1, trpp-8, tub-2, unc-116, unc-13, unc-22, uso-1, vab-19, vha-6, wars-1, Y16B4A.2, Y32F6A.4, Y41D4A.4, Y47G6A.5, Y70G10A.3
